# Small Intestinal Bacterial Overgrowth

Organism: Homo sapiens
Source: Harmonizome dataset DisGeNET Gene-Disease Associations
Set type: disease
Association: gene-disease associations curated from genetic association studies
Measurement: genetic association by data aggregation from genome-wide association and other genetic association studies

Genes (14):
- CXCL8 (C-X-C motif chemokine ligand 8)
- IRF6 (interferon regulatory factor 6)
- IL1A (interleukin 1 alpha)
- CRP (C-reactive protein)
- GPT (glutamic--pyruvic transaminase)
- IL6 (interleukin 6)
- TLR4 (toll like receptor 4)
- ARID4B (AT-rich interaction domain 4B)
- TNF (tumor necrosis factor)
- ALB (albumin)
- IL1RN (interleukin 1 receptor antagonist)
- LBP (lipopolysaccharide binding protein)
- SLC26A3 (solute carrier family 26 member 3)
- MGP (matrix Gla protein)

Link: https://www.disgenet.org/browser/0/1/0/C3160854
